Organism: Homo sapiens
Source: TargetScan Human 7.2
Method: predicted from conserved seed matches in 3' UTRs; 8mer sites are usually the strongest, then 7mer-m8 and 7mer-A1

Predicted targets whose best site is 7mer-a1 (97):
ABRAXAS2, ADGRG2, AFF1, AFP, AGFG1, ANKRD17, APBB2, ATXN1L, BCLAF3, BEND4, BHLHE41, BMP2K, BSN, CAPN7, CCDC171, CD180, CDYL2, CEBPG, CLEC7A, CSF1, CSK, CUX2, DCX, DGCR2, DLGAP4,
DMBX1, DNAJB14, DNAJC6, DUSP16, DYRK2, EDC3, EDNRA, EEA1, EHF, FAHD2A, FAM222A, FBXL3, GMEB1, GP5, GPC4, GRIN2D, HIP1, HYCC2, IFFO2, KAT7, KCMF1, KLHL24, KMT2D, KMT5B, LDAH,
LRP8, LRRC4, MDM4, METTL8, MORC2, NEO1, NPEPPS, NRIP3, OLFML2A, OTUD4, P2RX6, PAX5, PDE3B, PDLIM2, PIK3IP1, PLAA, POLH, POU3F1, PYGB, RASAL2, RASSF4, RGP1, RPRD1A, SAMD4A, SARM1,
SESTD1, SETD7, SH2D4B, SLC5A3, SNAP25, SORL1, SPRED3, STRN, SV2A, THAP1, TRMT2A, VKORC1L1, WBP1L, WDR37, WDR5B, WDR77, ZBTB26, ZFP69B, ZNF280C, ZNF641, ZNF652, ZZZ3

Predicted targets whose best site is 7mer-m8 (122):
LSAMP, YARS2, MSI1, FLNC, CYP26B1, UBE2G1, CAMKV, C19orf25, MSANTD3, DDX50, RTL10, CAMK2N1, IPO5, SPOCK2, EPN2, ENSG00000258311, RASSF1, NUCKS1, COLGALT2, TBC1D1, BTBD7, MYLK3, MINK1, SERPINE1, DUSP6,
LRRC57, SH2B1, HOXD9, UBE2L3, FGF10, DDX3X, MLLT6, RAP2B, CHRM3, ZDHHC9, YPEL1, PAX7, NDEL1, NRF1, YIPF2, NKAP, NDUFA11, TACC1, INHBA, KMT2A, TASOR, AP2M1, FRMD4A, CELF1, IRF1,
KDM2A, MAGIX, CFL2, CPSF7, RASA1, KLF7, KLF13, SAMD7, RSBN1, PPFIA4, FHDC1, FZD5, DSCAM, LMX1A, AAMP, CBX5, CTBP2, CNNM2, PCIF1, XKRX, SEC31B, DRC5, SMTNL2, TMEM98, PRKAA2,
CAMKK2, PLEKHH2, UPF1, TMEM179, BCL2L1, GID8, NBEA, ZIC4, ANKRD52, UCN2, INO80, SP8, PMF1-BGLAP, VSIG8, PAOX, TBX15, RGS4, CCNT2, SEPTIN11, RBM20, TFEB, KCNE4, FAF1, CCDC184, ARHGAP44,
MGAT4EP, HUNK, FOSL2, TBR1, ZNF226, TFDP2, TNPO3, LRRC15, GSPT1, SYNPO2L, TCF12, FAM53C, NECTIN4, PSMD12, AKT2, OPHN1, FBXO32, GRIN1, TRMT6, NKX2-2, BMPR2, NFAM1

Predicted targets whose best site is 8mer (100):
NCKAP1 OSER1 RCC2 ZBTB5 CASP2 GOSR1 GFRA1 HARS1 PIWIL2 P4HA2 GCNT3 GPR75 FAM241B PRIMA1 RPS6KA1 MEX3A UBN1 FRMD3 PDGFRA ATP5MC3 TIA1 MTDH HSD17B8 SGMS2 FBXL20
MRFAP1 MYORG ARHGAP19-SLIT1 DNM3 BTN2A1 EPM2AIP1 NSD1 TBX18 ZNRF3 WTIP ID4 DDX49 MMAB MMS19 USP13 IPO9 GLG1 MBNL3 BCL2 RMND5A UBE2D2 XRCC5 NEURL1B FIGN TTBK2
TANC2 UQCC1 EDA MLC1 CACNA1C CAVIN1 MATN1 PKDCC DNM1 CDK6 KCNA4 ARMCX3 EPC1 FOXQ1 SOX6 AL161915.1 CA12 GXYLT1 SLC10A6 GOLM1 FUT8 HAT1 SLC41A2 TXK NCOA7
DTNBP1 EP300 FXYD3 EXT1 INO80D KDM6B NOMO2 PCDH17 ZBTB4 RFX3 JCAD PSME3IP1 RAB3C ZFR KPNA6 FOSB PPP2R5E AKIRIN1 PTPRN2 SLC16A1 ABI2 KLHL18 ITPRIPL2 METTL21A PLEKHM3

microRNA family: miR-342-3p
